# hypogonadotropic hypogonadism 24 without anosmia

Organism: Mus musculus
Source: Alliance of Genome Resources disease annotations
Evidence codes: IEA electronic annotation

A hypogonadotropic hypogonadism that has material basis in homozygous or compound heterozygous mutation in the FSHB gene on chromosome 11p14.

Associated genes (1):
- Fshb (follicle stimulating hormone beta): implicated via orthology, IEA based on FSHB (Hsa)

Identifier: DOID:0090088
Synonyms: HH24; hypogonadotropic hypogonadism 24 with or without anosmia; isolated follicle-stimulating hormone deficiency; isolated FSH deficiency
Parent terms: is a autosomal recessive disease; is a hypogonadotropic hypogonadism; is a oligospermia
